REACTOME_ANTIMICROBIAL_MECHANISM_OF_IFN_STIMULATED_GENES
Homo sapiens, MSigDB 2026.2.Hs, Reactome pathways

Antimicrobial mechanism of IFN-stimulated genes

Exact source: R-HSA-1169410

Members (218):
KPNA4, FANCF, IKBKB, RPS27L, RPS18, EIF3L, PIM1, BECN1, RANBP2, PPP2CA, NUP210, MX1, IKBKG, PDE12, MAPT, EIF2S3, GBP4, RPS10, RPS3A, RPS15, FNTB, EIF4E, RPS15A, MAVS, SPHK1,
NPM1, PPP2R5A, SNCA, KPNA7, RPS11, EIF2S2, ACTG1, KPNA3, MAPK3, TUBB8, TUBA4B, NUP153, SFN, HSPA1B, EIF3J, OASL, USP18, TUBB3, RPS6, CUL1, HSPA1L, PLCG1, TUBA8, TUBA3D, CASP1,
PTPN2, IFIT3, RPS12, RPS3, RPS4Y1, HSPA1A, NCK1, TUBA4A, ARIH1, GBP5, RPS20, IRF3, NUP88, RPS8, EIF3K, TUBAL3, TUBB4B, PRKRA, FANCE, FANCM, NUP98, GBP2, RPS9, UBA52, EIF3I,
EIF1AX, MAP2K6, POM121, UBE2I, EIF3F, TUBB2A, FAAP100, ADAR, RPS13, RAE1, RPS28, RPS4X, EIF4G3, FANCG, DUS2, NUP62, DNAJC3, NUP43, RPS24, TUBA3C, SEH1L, AAAS, EIF3A, EIF3B, UBA7,
TUBA3E, EIF3D, NUP85, NEDD4, TUBA1C, ISG15, TP53, RNASEL, NUP188, FANCA, OAS3, EIF3H, PPP2R1A, TUBB4A, NUP35, RPS21, SEC13, TUBA1B, NUP155, RPS29, PIN1, NUP160, FAAP24, EIF4E3, FANCC,
RPS27, UBB, EIF4A1, TUBB6, FURIN, OAS1, RPS4Y2, TARBP2, PPM1B, EIF3C, NUP50, UBE2E1, HSPA2, NUP42, RPS7, NUP54, NDC1, FANCL, RPS16, EIF2S1, MX2, RPS25, DHX9, FANCB, EIF3G,
CENPS, RPS23, OAS2, GBP3, KPNA2, JAK1, UBE2N, TUBA1A, RIGI, NUP93, PGGT1B, RPS27A, FAU, RPS19, IFIT1, TRIM25, EIF3M, NUP133, STAT1, ABCE1, UBE2L6, IFIT5, RPSA, ILF2, RPS17,
CHUK, EIF4A2, CENPX, EIF4E2, HERC5, EIF3E, NUP107, FNTA, UBC, NUP205, EIF2AK2, NUP58, POM121C, TUBB2B, FLNB, EIF4G1, SUMO1, HSPA8, KPNB1, RPS5, NUP214, IFIT2, PPP2CB, TPR, ILF3,
EIF4A3, PPP2R1B, NUP37, SKP1, STAT3, RPS14, ACTB, FAAP20, RPS2, KPNA5, RPS26, CDK1, GBP1, KPNA1, EIF4G2, TUBB8B, TUBB1, FLNA
